PMC2674123__F10
Homo sapiens, Harmonizome dataset PFOCR Pathway Figure Associations 2024

Signaling cascade of PI3K/AKT pathway (Pathway Figure Optical Character Recognition, )

Study: PMC2674123
Link: https://pfocr.wikipathways.org/figures/PMC2674123__F10.html
Set type: pathway
Association: protein-pathway associations extracted from figures in published literature
Measurement: association by literature curation

Genes (11):
BAD CDC37 EIF4E GAB1 GAB2 GRB2 ILK MTOR PDK1 PTEN RHEB
